GO term: phosphatidylinositol-4-phosphate-cholesterol exchange activity
Species: Rattus norvegicus
Database: Gene Ontology annotations
Description: Catalysis of the reaction: a 1,2-diacyl-sn-glycero-3-phospho-(1D-myo-inositol 4-phosphate)(out) + cholesterol(in) = 1,2-diacyl-sn-glycero-3-phospho-(1D-myo-inositol 4-phosphate)(in) + cholesterol(out). This reaction results in the exchange of cholesterol for phosphatidylinositol-4-phosphate (PI(4)P) between membranes.
Identifier: GO:0160291
Parent terms: is a phospholipid transfer activity; is a cholesterol transfer activity; is a lipid exchange activity
Aspect: molecular function
Evidence codes: ISO sequence orthology

Genes annotated directly (1):
- Osbp (oxysterol binding protein): enables, ISO
